posterior commissure
Mus musculus, Alliance of Genome Resources curated wild-type expression

Identifier: EMAPA:35695
Parent terms: part of brainstem white matter; part of forebrain-midbrain boundary region
Aspect: anatomical structure

Genes expressed here (11):
- Ebf2 (early B cell factor 2): (TS21, RNA in situ) PMID:9389446
- Uchl1 (ubiquitin carboxy-terminal hydrolase L1): (TS22, immunohistochemistry) PMID:18680569
- Zbtb16 (zinc finger and BTB domain containing 16): (TS20, RNA in situ) PMID:7623123
- Reln (reelin): (TS27, RNA in situ) PMID:9182958
- Postn (periostin, osteoblast specific factor): (TS20, immunohistochemistry) PMID:18040074; (TS21, immunohistochemistry) PMID:18040074
- Flt3 (FMS-like tyrosine kinase 3): (TS28, RNA in situ) PMID:7917833
- Cdh2 (cadherin 2): (TS20, immunohistochemistry) PMID:9240562
- Ebf3 (early B cell factor 3): (TS20, RNA in situ) PMID:9389446; (TS21, RNA in situ) PMID:9389446
- Epha4 (Eph receptor A4): (TS28, immunohistochemistry) PMID:14516691; (TS27, immunohistochemistry) PMID:14516691
- Ebf1 (early B cell factor 1): (TS20, RNA in situ) PMID:9389446; (TS21, RNA in situ) PMID:9389446
- Msx1 (msh homeobox 1): (TS20, knock-in reporter) PMID:12874124
